# SON (SON DNA and RNA binding protein)

Organism: Homo sapiens
Source: ChEA3 tissue library, skin
Content: genes co-expressed with the factor in samples of this tissue

Co-expressed genes (300):
MACF1, HERC1, AKAP13, UTRN, ZZEF1, HTT, NIPBL, HUWE1, VPS13D, SMG1, HECTD4, BLTP1, MYCBP2, KMT2D, KMT2A, PCNX1, TRRAP, NBPF19, NCOR1, SPTAN1, SYNE2, TAOK1, LNPEP, TRIP12, SMG1P3,
ANKHD1, USP24, SPG11, KAT6A, DYNC1H1, RNF213, SMCHD1, SETX, PRRC2C, AHNAK, SPEN, CEP350, DDX6, SMG1P1, ASH1L, LRBA, U51561.1, CNOT1, CHD2, RESF1, NSD1, WDFY3, GTF2I, WNK1, PBRM1,
FRYL, SRRM2, EP300, NOTCH2NLA, NCKAP1L, ARHGEF12, LDLRAD4, RBM33, MED13L, DOCK2, ZBTB37, DOCK8, SYNRG, MON2, TIGD1, IL10RA, RBL2, AFF4, RPS6KA3, INPP4A, JAML, TRAPPC10, CNTRL, LCP1, PTPRC,
PIK3CG, UBR4, WDFY4, DENND11, NPIPB4, IL16, TPR, DDX17, BPTF, RALGAPA1, NKTR, NLRC5, DENND4C, ARHGAP30, UBR5, SF3B1, CIITA, PDSS1P1, MBNL1, ITSN2, NR2C2, ITPR2, CLASP1, KMT2C, CD74,
ERAP1, UBXN7, AKAP9, PARVG, FGD3, NFAT5, DIP2B, B4GALNT2, SSH2, KIF1B, WDR7, TARBP1, RANBP2, ANKRD17, TMEM131, ANKRD12, SYNE1, SYNE3, WDR26, IKZF1, PRKCH, AKNA, KDM3A, PIK3R5, RASSF2,
PRPF8, VPS13C, CLEC16A, CD84, ICE1, ITPR1, NPIPB5, TRAF3IP3, TRAJ28, TRAJ9, SOS1, SASH3, USP34, SETD2, MPV17L, TRAJ19, TRAJ12, CDK12, TRAJ21, ELK4, SLCO2B1, ANKRD44, CRYBG3, TRAJ13, AP1G1,
PRR14L, LIMD1, EPB41, ZFYVE26, DIP2A, CHD8, RAPGEF5, SP1, TRAJ18, SCAF11, HECTD1, TEP1, PCM1, PDS5A, TIFAB, TRAJ8, TRAJ3, TBC1D10C, TRAJ20, VPS13A, KIF13B, STAB1, ADCY7, AHR, CSF1R,
ATM, PLCB2, HMBOX1, TRAJ1, CD2, ARFGEF2, CYTH4, GOLGB1, DYRK1A, E2F3P1, NUMA1, WDR74, TRAJ17, FANCC, F13A1, GVINP1, DICER1, TOMM20P2, RALGAPA2, CD48, CD53, PIK3R1, ENTPD1, TRAJ16, TRAJ29,
NOTCH2, BRWD1, TRAJ31, TRAJ26, TRAJ14, TOP2B, TRAJ4, TNKS2, CLEC2D, GPRIN3, MBNL3, SNRNP200, SIGLEC1, NUFIP2, ZNF460, FNBP1, TET2, SNX20, TRAJ25, PHIP, RP11-686D22.10, MECP2, CEP192, HAPSTR1, SPAG9,
JAK2, NBPF12, TMEM63A, MPEG1, ARHGEF6, BCL2, NSD3, FGL2, ITGB2, NPEPPS, TRAJ22, DMXL1, HIPK2, STARD9, ZNF831, CYLD, AVL9, NBPF10, PARP8, ZNF354B, TRAJ33, FLT3, GOLGA8B, IQSEC1, SENP6,
BIRC6, MRC1, TRAJ2, AKAP11, CYBB, KTN1, CYTIP, PREX1, AC096921.2, NBPF1, ARHGAP45, COL6A5, SLAMF1, RP11-322D14.1, KIDINS220, FCGR2C, TRAJ7, WDFY2, MED13, MCM3AP, RBM5, LAPTM5, GRK3, NF1, AC013264.1,
MLLT6, MARF1, PLEKHM1P1, ANKRD30BL, CHD9, BTK, AOAH, SFMBT2, TFEC, SESN3, BTAF1, GOLGA2P5, TRAJ10, IKBKB, MTMR3, TRAJ6, RP13-228J13.10, KLC1, DOP1A, LRRC37A4P, KDM7A, HLA-E, CD163, BRAF, APOL6
